Organism: Homo sapiens
Source: Enrichr
Each entry lists genes associated with a disease.

## Chromosome 2p16.1-p15 deletion syndrome
Genes: XPO1, BCL11A, REL-DT, PAPOLG, OTX1, RPS5, REL

## Chromosome 3q29 microdeletion syndrome
Genes: MPP3, RNF168, DLG3, MELTF, HES1, CCDC50, SNCA

## Chromosome 4q21 deletion syndrome
Genes: BMP3, HNRNPDL, SCD5, HNRNPD, PRKG2

## Chromosome Xp21 deletion syndrome
Genes: GK, PTER, CNR2, IL1RAPL1, DMD, NR0B1, OTC

## Chronic NK-cell lymphocytosis
Genes: FCGR3A, FCGR3B, CXCR1, NCAM1, NKD1

## Chronic granulomatous disease
Genes: NCF2, NCF4, CYBB, CYBA, NCF1

## Chronic myeloid leukemia
Genes: DOK1, INPP5B, SLC22A1, NUDCD1, KBTBD11

## Cockayne syndrome
Genes: ERCC4, ERCC2, ERCC3, ERCC8, ERCC6

## Coloboma
Genes: MAF, SHH, GDF3, PAX6, OTX2, GDF6

## Colon carcinoma in situ
Genes: ITGA1, SELPLG, ITGA5, ICAM3, SLC3A2, ITGAV, ICAM2

## Combined oxidative phosphorylation deficiency
Genes: MRPL3, AIFM1, FARS2, MTO1, MTRFR

## Complement component 3 deficiency
Genes: RNF103, BPIFA2, MBNL3, C5AR2, S100B

## Congenital adrenal insufficiency
Genes: NNT, FDX1, CYP11A1, STAR, FDXR

## Congenital afibrinogenemia
Genes: FGB, F8, FGG, CFI, VWF, F2, FGA, C3

## Congenital aphakia
Genes: CRYGB, FOXE3, PAX6, OTX2, SLC7A3

## Congenital dyserythropoietic anemia
Genes: CDAN1, SEC23B, HBB, KLF1

## Congenital generalized lipodystrophy
Genes: CAVIN1, CAV1, CACNA1B, AGPAT2, BSCL2

## Congenital ichthyosiform erythroderma
Genes: TGM1, ABCA12, NIPAL4, LIPN, CYP4F22, ALOXE3

## Conjunctivochalasis
Genes: MMP1, PTGER3, MMP3, TRIM47, LDHAL6B

## Contact dermatitis
Genes: PTPRU, FLG, HDC, CCL17, CCL27

## Conversion disorder
Genes: EP300, KAT6B, NUCB1, ALX3, RNF41

## Creutzfeldt-Jakob disease
Genes: PRND, PRNP, STMN2, TSPAN8, PKNOX2, NPAS2

## Cushing's syndrome
Genes: PRKAR1A, ARMC5, GNAS, PDE11A, PDE8B, PRKACA

## Cutaneous anthrax
Genes: PPP1R14A, EEF1A1, ACOT13, KIF1C, R3HCC1L

## Cutaneous porphyria
Genes: PROC, ALAS2, UROD, UROS, PCBD1

## Cyclothymic disorder
Genes: CADPS2, CNTNAP3, POLR3A, LY6K, KCND2, ALDH1B1, DEFB107B, DEFB107A

## Cystadenoma
Genes: PBOV1, HELZ2, UNC45A, ASPG, ZNF419, JCAD, AP2A1, RSRP1

## Cystic fibrosis
Genes: AHRR, HLA-DRA, APIP, SLC8A3

## D-2-hydroxyglutaric aciduria
Genes: HGSNAT, IDH1, GLS2, IDH2, GSS, L2HGDH, D2HGDH, GCDH

## DNA ligase IV deficiency
Genes: DCLRE1C, LIG1, XRCC6, PRKDC, NHEJ1

## DOID:3858
Genes: KMT2D, DDX3X, PTCH1, SMARCA4, TP53

## Dacryoadenitis
Genes: HSPG2, CD4, TADA3, B4GALNT2, APOF, VIL1

## Dandy-Walker syndrome
Genes: SOX3, COXFA4, TRPV6, PHF14, ZIC5, PLEKHM1

## Demyelinating polyneuropathy
Genes: CD86, PSD2, CNTN2, CD1E, GLDN

## Dental pulp necrosis
Genes: SENP6, LRRC7, AMELX, KRI1, AMELY, CES3

## Denture stomatitis
Genes: BPIFA2, CHIC2, CST1, CXCR1, STATH, RHOU, SKAP2

## Dermatitis herpetiformis
Genes: TGM2, TOR1A, CGREF1, JCHAIN, TGM3

## Dermatofibrosarcoma protuberans
Genes: COL1A1, ACAP2, NAA11, STARD9, SH3RF2

## Desbuquois dysplasia
Genes: CSGALNACT1, CANT1, SLC26A2, BPNT2, XYLT1, PGM3, B4GALT7, CHST3

## Developmental coordination disorder
Genes: KCNK6, RTN4, ABCB10, UST, CHD6, MND1, ELP4, ERICD


Collection: Jensen DISEASES
